Organism: Sus scrofa
Source: Gene Ontology annotations
Aspect: biological process
Evidence codes: IEA electronic annotation

Genes annotated directly (1):
- RAB17 (RAB17, member RAS oncogene family): involved in, IEA

Further genes annotated to more specific terms (296):
RAB34, FGD4, VSTM5, AIF1, TXNDC15, WDR35, FUZ, DNAH2, IFT43, B9D2, ELMOD3, TCTN1, MAK, CEP20, TEKT4, I3LQX1, PARVB, NME8, DCLK2, LRRC61, IFT52, RILP, TMEM17, POC1A, VDAC3,
FBF1, TTLL3, CCNO, CFAP65, ZMYND12, KIF24, POC1B, DNAAF19, DNAAF2, CCDC146, TEKT5, INTU, ZMYND10, IFT74, TMEM231, S1PR2, IFT88, ARMC9, CFAP44, EHD2, LRRC45, ATXN10, MEIG1, KCNJ10, MICALL1,
CEP83, CEP41, DZIP1, TMEM216, WDR44, HYLS1, LRRC23, PIBF1, BBS1, CEP70, PTPN23, DNMBP, ENKD1, ARL13A, ODAD4, FAM161A, RPGRIP1L, CCDC57, CEP250, CFAP298, PFN4, CCDC39, TMEM237, DMTN, ADAMTS20,
RPGRIP1, ELMOD1, ASAP1, BBS7, CARMIL1, DNAAF6, CEP89, EHD3, DNAAF5, TTLL5, SPEF2, CFAP58, DYNC2I2, PLK4, CCDC88A, RSPH6A, IFT172, CCDC40, TCTN2, KIF3C, BIN2, PCM1, CCDC181, DNAJB13, PPP1R9B,
MKKS, PTPRO, KIF2A, RSPH9, CEP162, CFAP263, DRC1, ODAD3, DZIP1L, C2CD3, ABLIM3, PLA2G3, JHY, DNAH3, DCX, EZR, KIF2C, IFT20, CEP19, ODAD1, UBXN10, DRC2, VCL, CDC14B, BBS5,
DNAH7, SPAG16, TRAPPC14, KIT, DRC9, FBXW8, TPGS1, CFAP46, DNAAF11, CFAP43, DNAH12, DAW1, CFAP97D1, DRC7, KCNF1, IFT81, DNAAF1, P2RX7, NTN1, IFT57, B9D1, ADAMTS9, WDR19, EMP1, MYLK,
GK2, TTLL1, BBIP1, PIERCE1, ARHGEF6, OCRL, TCTN3, FARP2, SPACA9, DNALI1, RSPH4A, DUSP23, SSX2IP, CCDC13, CEP164, ARL3, CPLANE1, WDR90, TEKT1, NPHP1, DCTN1, CCDC66, IFT38, KIAA0586, TMEM107,
FGD1, KIF2B, KCTD10, FHDC1, BBS2, DNAAF4, DRC4, EMP3, KIF3B, CFAP157, CILK1, RHOD, DYNC2I1, MCIDAS, SRGAP2, CFAP91, TBC1D31, DNAAF3, CFAP221, IFT56, CFAP70, MKS1, FGD3, USP9X, PTPDC1,
CFAP53, PMP22, KCNQ1, DBNL, ACADS, TTLL8, SNAP29, CSNK1D, PIP5K1A, TEKT3, SCLT1, LRGUK, LRRC46, CCDC28B, CEP126, EHD4, DNAH17, CPAP, EHD1, CFAP206, DNAI2, IQUB, DYNC2LI1, KIF3A, PIERCE2,
SPAG17, EMP2, HOATZ, IFT122, CFAP20, MNS1, RP1, DNAI1, IQCB1, ALPK1, NDUFAF2, DISC1, S1PR1, FGD2, ARF6, STK36, TEKT2, NEK1, TMEM67, GORAB, WHAMM, AVIL, PRICKLE1, A0A286ZSU5, CIBAR2,
CFAP54, CDH13, BBS10, IFT46, TBC1D21, DNAI3, CFAP161, ARL6, FOXJ1, TMEM138, ARMC12, TTC8, SEPTIN2, ODAD2, LOC110258506, FAM149B1, KIF27, WDR11, CPLANE2, BBOF1, RFX2, RFX3, RAB8A, CFAP61, CEP290,
RAB23, CC2D2A, DNAI4, NUDCD3, BAG4, ABLIM1, DYNLT2B, BBS9, DCDC2, NME7, SNX10, TTC39C, DNAH1, IFT80, IFT54, GSN, IFT140, NPHP3, CEP131, CCDC15, P2RY12

GO term: plasma membrane bounded cell projection assembly
Formation of a prolongation or process extending and that is bounded by plasma membrane, e.g. a cilium, lamellipodium, or axon.
Identifier: GO:0120031
Parent terms: is a cell projection assembly; is a plasma membrane bounded cell projection organization
Child terms with annotated genes: substrate-dependent cell migration, cell extension (2); lamellipodium assembly (14); microvillus assembly (1); pseudopodium assembly (1); bleb assembly (6); filopodium assembly (10); cilium assembly (261); podosome assembly (3); ruffle assembly (4)
